# Beta cells, Pancreas

Organism: Homo sapiens
Source: ScType database
Tissue: Pancreas

Expressed markers (47):
- GCGR (glucagon receptor)
- INS (insulin)
- EDARADD (EDAR associated via death domain)
- NPY (neuropeptide Y)
- IGF2 (insulin like growth factor 2)
- MAFB (MAF bZIP transcription factor B)
- FFAR2 (free fatty acid receptor 2)
- NKX6-1 (NK6 homeobox 1)
- PAX6 (paired box 6)
- HOPX (HOP homeobox)
- EFNA5 (ephrin A5)
- SCGN (secretagogin, EF-hand calcium binding protein)
- SYT13 (synaptotagmin 13)
- NKX2-2 (NK2 homeobox 2)
- PAX4 (paired box 4)
- G6PC2 (glucose-6-phosphatase catalytic subunit 2)
- SLC30A8 (solute carrier family 30 member 8)
- NKX6-2 (NK6 homeobox 2)
- NPTX2 (neuronal pentraxin 2)
- PCSK2 (proprotein convertase subtilisin/kexin type 2)
- SCGB2A1 (secretoglobin family 2A member 1)
- PFKFB2 (6-phosphofructo-2-kinase/fructose-2,6-biphosphatase 2)
- PDX1 (pancreatic and duodenal homeobox 1)
- GJD2 (gap junction protein delta 2)
- SMAD9 (SMAD family member 9)
- IAPP (islet amyloid polypeptide)
- FXYD2 (FXYD domain containing ion transport regulator 2)
- JPH3 (junctophilin 3)
- ISL1 (ISL LIM homeobox 1)
- BMP5 (bone morphogenetic protein 5)
- TGFBR3 (transforming growth factor beta receptor 3)
- PIR (pirin)
- SIX3 (SIX homeobox 3)
- ADCYAP1 (adenylate cyclase activating polypeptide 1)
- LMX1A (LIM homeobox transcription factor 1 alpha)
- HAMP (hepcidin antimicrobial peptide)
- NEUROD1 (neuronal differentiation 1)
- EZH1 (enhancer of zeste 1 polycomb repressive complex 2 subunit)
- SIX2 (SIX homeobox 2)
- NTRK1 (neurotrophic receptor tyrosine kinase 1)
- SH3GL2 (SH3 domain containing GRB2 like 2, endophilin A1)
- PCSK1 (proprotein convertase subtilisin/kexin type 1)
- CASR (calcium sensing receptor)
- MAFA (MAF bZIP transcription factor A)
- RIMS1 (regulating synaptic membrane exocytosis 1)
- CD40 (CD40 molecule)
- SLC2A2 (solute carrier family 2 member 2)
